Ehlers-Danlos syndrome musculocontractural type 1
Homo sapiens, Rat Genome Database disease ontology annotations

An Ehlers-Danlos syndrome that is characterized by distinctive craniofacial dysmorphism, congenital contractures of thumbs and fingers, clubfeet, severe kyphoscoliosis, muscular hypotonia, hyperextensible thin skin with easy bruisability and atrophic scarring, wrinkled palms, joint hypermobility, and ocular involvement and that has material basis in homozygous or compound heterozygous mutation in the CHST14 gene on chromosome 15q14.

Identifier: DOID:0080736
Synonyms: adducted thumb, clubfoot, and progressive joint and skin laxity syndrome; adducted thumb-clubfoot syndrome; adducted thumbs Dundar type; ATCS; CHST14-RELATED CONDITION; CHST14-RELATED DISORDERS
Parent terms: is a autosomal recessive disease; is a Ehlers-Danlos syndrome
Evidence codes: EXP inferred from experiment; IAGP association of genotype and phenotype; ISS sequence or structural similarity

Genes annotated directly (1):
- CHST14 (carbohydrate sulfotransferase 14): EXP from CTD PMID:20004762; IAGP from ClinVar; IAGP from OMIM; 11 more
